GO term: positive regulation of T cell mediated immune response to tumor cell
Species: Danio rerio
Database: Gene Ontology annotations
Description: Any process that activates or increases the frequency, rate, or extent of a T cell mediated immune response to tumor cell.
Identifier: GO:0002842
Synonyms: positive regulation of T cell mediated immune response to tumour cell; positive regulation of T lymphocyte mediated immune response to tumor cell; positive regulation of T-cell mediated immune response to tumor cell; positive regulation of T-lymphocyte mediated immune response to tumor cell; up regulation of T cell mediated immune response to tumor cell; up-regulation of T cell mediated immune response to tumor cell
Parent terms: is a positive regulation of T cell mediated immunity; is a positive regulation of immune response to tumor cell; is a regulation of T cell mediated immune response to tumor cell
Regulates: positively regulates T cell mediated immune response to tumor cell
Aspect: biological process
Evidence codes: IBA biological aspect of ancestor

Genes annotated directly (1):
- fbxo38 (F-box protein 38): involved in, IBA
